microRNA set: PIFO
Species: Homo sapiens
Database: miEAA, miRTarBase mature

microRNAs (1):
hsa-miR-335-5p
